# mitotic G1 DNA damage checkpoint signaling

Organism: Candidozyma auris
Source: Gene Ontology annotations
Aspect: biological process
Evidence codes: IEA electronic annotation

A signal transduction process that contributes to a mitotic cell cycle G1/S transition DNA damage checkpoint.

Genes annotated directly (2):
- B9J08_003589: acts upstream of or within, IEA
- B9J08_005412: acts upstream of or within, IEA

Identifier: GO:0031571
Synonyms: intracellular signal transduction involved in G1 DNA damage checkpoint; intracellular signal transduction involved in G1/S DNA damage checkpoint; intracellular signal transduction pathway involved in G1 DNA damage checkpoint; intracellular signal transduction pathway involved in G1/S DNA damage checkpoint; intracellular signaling cascade involved in G1 DNA damage checkpoint; intracellular signaling cascade involved in G1/S DNA damage checkpoint
Parent terms: is a mitotic DNA damage checkpoint signaling; is a mitotic G1/S transition checkpoint signaling
